# reactive oxygen species biosynthetic process

Organism: Canis lupus familiaris
Source: Gene Ontology annotations
Aspect: biological process
Evidence codes: IEA electronic annotation

The chemical reactions and pathways resulting in the formation of reactive oxygen species, any molecules or ions formed by the incomplete one-electron reduction of oxygen.

Genes annotated directly (1):
- INAVA (innate immunity activator): involved in, IEA

Further genes annotated to more specific terms (1):
DUOX1

Identifier: GO:1903409
Synonyms: reactive oxygen species anabolism; reactive oxygen species biosynthesis; reactive oxygen species formation; reactive oxygen species synthesis
Parent terms: is a biosynthetic process; is a reactive oxygen species metabolic process
Child terms with annotated genes: hydrogen peroxide biosynthetic process (1)
